Gene-disease associations from all sources, text mining included, DisGeNET
Organism: Homo sapiens

Isosporiasis: VIP
Isothenuria: SLC4A1
Ivory epiphyses: ATR
Ivory epiphyses of the distal phalanges of the hand: TRPS1
Ivory epiphyses of the phalanges of the hand: ERCC8, ERCC6, EIF2AK3
Ivory epiphyses of the toes: EIF2AK3
J wave: CACNA1C
J-Pouch: EGF
JABERI-ELAHI SYNDROME: GTPBP2
JACKSON-WEISS SYNDROME: FGFR2, FGFR1, NUBP2
JC virus granule cell neuronopathy: IL7
JEB-I: ITGB4, LAMA3, LAMB3, LAMC2
JERVELL AND LANGE-NIELSEN SYNDROME 2 (disorder): KCNE1
JK-NULL VARIANT, FINNISH TYPE: SLC14A1
JOINT LAXITY, SHORT STATURE, AND MYOPIA: GZF1
JOUBERT SYNDROME 10 (disorder): OFD1
JOUBERT SYNDROME 12: KIF7
JOUBERT SYNDROME 12/15, DIGENIC: CEP41, KIF7
JOUBERT SYNDROME 13: TCTN1, HVCN1
JOUBERT SYNDROME 14: TMEM237, MKS1, TMEM231
JOUBERT SYNDROME 15: CEP41
JOUBERT SYNDROME 16: TMEM138
JOUBERT SYNDROME 17: CPLANE1, ARL3, CEP104, KIAA0586, AHI1
JOUBERT SYNDROME 18: TCTN3
JOUBERT SYNDROME 19: ZNF423
JOUBERT SYNDROME 2: TMEM216
JOUBERT SYNDROME 20: TMEM231
JOUBERT SYNDROME 21: CSPP1, ARFGEF1, COPS5
JOUBERT SYNDROME 22: PDE6D
JOUBERT SYNDROME 23: KIAA0586
JOUBERT SYNDROME 24: TCTN2
JOUBERT SYNDROME 25: CEP104
JOUBERT SYNDROME 26: KIAA0556
JOUBERT SYNDROME 27: B9D1
JOUBERT SYNDROME 28: MKS1, LPO
JOUBERT SYNDROME 29: TMEM107
JOUBERT SYNDROME 3: AHI1
JOUBERT SYNDROME 30: ARMC9
JOUBERT SYNDROME 31: CEP120
JOUBERT SYNDROME 32: SUFU
